Organism: Saccharomyces cerevisiae S288C
Source: Gene Ontology annotations
Aspect: molecular function
Evidence codes: IDA direct assay; IEA electronic annotation

Genes annotated directly (1):
- HPA3: enables, IDA PMID:15375647; IEA

GO term: D-amino-acid N-acetyltransferase activity
Catalysis of the reaction: acetyl-CoA + a D-amino acid = CoA + an N-acetyl-D-amino-acid.
Identifier: GO:0047812
Parent terms: is a amino acid acyltransferase activity
Child terms with annotated genes: D-tryptophan N-acetyltransferase activity (1)
